Organism: Homo sapiens
Source: Harmonizome dataset Pathway Commons Protein-Protein Interactions
Set type: interacting protein
Association: protein-protein associations from low-throughput or high-throughput protein-protein interaction data
Measurement: association by data aggregation

Genes (18):
- EHMT2 (euchromatic histone lysine methyltransferase 2)
- SETDB1 (SET domain bifurcated histone lysine methyltransferase 1)
- H3C2 (H3 clustered histone 2)
- WAPL (WAPL cohesin release factor)
- NRF1 (nuclear respiratory factor 1)
- STAG2 (STAG2 cohesin complex component)
- HDAC1 (histone deacetylase 1)
- RAD21 (RAD21 cohesin complex component)
- PDS5B (PDS5 cohesin associated factor B)
- SMC1A (structural maintenance of chromosomes 1A)
- SUV39H1 (SUV39H1 histone lysine methyltransferase)
- TTBK2 (tau tubulin kinase 2)
- HECW2 (HECT, C2 and WW domain containing E3 ubiquitin protein ligase 2)
- SMC3 (structural maintenance of chromosomes 3)
- HDAC2 (histone deacetylase 2)
- STAG1 (STAG1 cohesin complex component)
- PDS5A (PDS5 cohesin associated factor A)
- KDM1A (lysine demethylase 1A)

Set: ESCO1
establishment of sister chromatid cohesion N-acetyltransferase 1. ESCO1 belongs to a conserved family of acetyltransferases involved in sister chromatid cohesion (Hou and Zou, 2005 [PubMed 15958495]).[supplied by OMIM, Mar 2008] (NCBI Entrez Gene Database, 114799)
Link: http://www.ncbi.nlm.nih.gov/gene/114799
